Organism: Homo sapiens
Source: Harmonizome dataset GeneRIF Biological Term Annotations
Set type: biological term
Association: gene-biological term associations from literature-supported statements describing functions of genes
Measurement: association by literature curation

Genes (35):
- ALOX5 (arachidonate 5-lipoxygenase)
- ANGPT1 (angiopoietin 1)
- APP (amyloid beta precursor protein)
- BCL2 (BCL2 apoptosis regulator)
- CANX (calnexin)
- CASP8 (caspase 8)
- CREB1 (cAMP responsive element binding protein 1)
- EREG (epiregulin)
- ESR1 (estrogen receptor 1)
- GOLGA2 (golgin A2)
- HAMP (hepcidin antimicrobial peptide)
- HSPA8 (heat shock protein family A (Hsp70) member 8)
- IAPP (islet amyloid polypeptide)
- KCNH2 (potassium voltage-gated channel subfamily H member 2)
- LMAN1 (lectin, mannose binding 1)
- LYZ (lysozyme)
- MAPK1 (mitogen-activated protein kinase 1)
- MAPT (microtubule associated protein tau)
- MIR17 (microRNA 17)
- MIR184 (microRNA 184)
- MIR221 (microRNA 221)
- MIR34A (microRNA 34a)
- MIR34B (microRNA 34b)
- MIR433 (microRNA 433)
- MIR502 (microRNA 502)
- MMP1 (matrix metallopeptidase 1)
- MMP2 (matrix metallopeptidase 2)
- NFKB1 (nuclear factor kappa B subunit 1)
- PARP1 (poly(ADP-ribose) polymerase 1)
- PGR (progesterone receptor)
- PPARG (peroxisome proliferator activated receptor gamma)
- PTGS2 (prostaglandin-endoperoxide synthase 2)
- SERPINB5 (serpin family B member 5)
- TP53 (tumor protein p53)
- VEGFA (vascular endothelial growth factor A)

Set: seed
A matured ovule containing an embryo and food supply and covered by a seed coat. (Experimental Factor Ontology, EFO_0000991)
